FOXD1 (forkhead box D1)
Homo sapiens, ChEA3 tissue library, other lower GI

Content: genes co-expressed with the factor in samples of this tissue

Co-expressed genes (300):
IDS, FOXC1, TNFRSF10D, GRIN2A, RP4-631H13.6, TRPA1, HCG9P5, RNF185, GALNT2, HOXA1, ERMAP, MICAL2, BDNF, TNFRSF10B, SELENON, TSPEAR, CYP2U1, CASTOR2, ST7, SCD, DNMBP, AC011999.1, C1QTNF9B, PPP1R9B, SCN8A,
CAPN5, FOXC2, CLCN6, MTND1P11, CTC-281F24.5, ZNRF2P2, RHOBTB2, CDK5R2, GDE1, R3HDM2, NUTM2A, FBXW8, AC093724.2, BAHD1, RP11-10K17.3, ATF7, KIAA1549L, JAKMIP3, FOXN3, GAPDHS, LRRC37A15P, AC055876.1, ASS1P12, LMO7, AC244489.1,
RP11-456N14.6, RP11-404P21.9, BAG3, HMGN2P40, CDR1, NBPF1, SH3BP5, RP13-210D15.9, H2BP2, AL078584.1, SLC22A31, MYADML2, KAZN, KCTD16, DFFBP1, PDPK1, FIGNL2, CERS2, TMEM98, KCNN2, OR10AB1P, SPDYE12, GS1-259H13.13, BEND3P3, PDPK2P,
RIOX1, PTPRQ, FAM151A, ACR, AC090958.5, USP10, CERS6, TPTE2, ANKRD40, FAM90A24, PFN1P10, PDPR, RP11-576N17.3, ZFP41, RP3-511B24.5, RP11-106M3.2, RP11-453E17.3, XXBAC-BPG181B23.6, RP11-50E11.2, OR52V1P, NT5C1B, NPAS2, PPP1R2P6, MRPL35P2, YTHDF3,
MYO1H, CTD-2575K13.6, RPS21P4, APBA1, NUP210P3, TRPV2, GREP1, FOXD3, NTF3, CSNK2A1, MAPKBP1, SVIL2P, PTCHD3P1, NFATC3, ABCB1, AP005242.1, ALX3, RP11-723O4.3, CDC42EP3, RP11-478C6.2, VPS11, PFN1P6, TMED7-TICAM2, RP11-179A10.3, NBPF6,
RPSAP41, OR8T1P, CHRNB2, FAM27B, ZBTB32, H2BC12, CSPG4, PABPC1L2A, PGBD4P3, RP11-55J15.2, STRIP1, IFNWP19, SKOR1, PNOC, RP11-123K3.4, CTD-2008P7.6, RP11-58C22.1, RP11-23J9.6, RPS9P1, MICE, CTC-295J13.3, SIGLEC17P, RP11-382B18.5, RP11-474N8.9, MT1CP,
CDRT15, RP11-1223D19.5, MYH2, TTC4P1, CSPG4P11, ZBTB45P1, AC010642.2, AP002884.2, TFAP2A, PRIM2, AC213203.1, OR10Y1P, AL450992.6, PCBP2, NLRP3P1, PTP4A1P6, LARP6, SMURF1, XKR7, FBP2, KCNIP2, RP3-465N24.5, KRTAP5-2, HNRNPA1P59, RP11-91K8.4,
DCP1A, RBMY2EP, RP11-241I20.5, HSD3B1, RP11-193F5.4, NBPF22P, NKX2-2, ACTN3, DEFB109D, NIPA2P1, RP11-690I21.3, ENPP7P2, PINK1, PCBP2P1, NBPF4, FADS2B, RP11-741G21.1, SPTLC1P1, RP1-152L7.5, ACSM5P1, RP11-12A20.13, GPR79P, TSGA10IP, RAB44, CTC-312O10.2,
KDM4E, FAM25A, MALL, RP11-23J9.7, BDKRB2, RP11-472I20.5, CACNA1S, IL36RN, RP11-23J9.3, RP11-505K9.4, RP11-361M10.3, RP11-611O2.3, RP11-885B4.2, RP11-157L3.6, TBC1D14, REP15, GBGT1, SEC16B, MYH1, AP003419.11, CTXN2, RP11-141C7.2, OR2A1, FMO2, RAB43,
COCH, PFN1P4, GOLGA8M, HMGN2P36, SPDYE2B, HMGN2P47, CH17-478G19.2, CD101, AC023908.1, TMEM247, HNRNPA3P7, ENPP7P4, PFN1P3, RP11-536C10.20, RP11-192I24.1, RP11-346J10.2, TMEM238L, CD99P1, UPK1A, RP5-1059H15.1, PARP4P3, API5P2, OR52H2P, RP11-40F6.1, RP4-614O4.11,
RP11-262H14.11, BP-2171C21.2, HNRNPA1P33, DRC11L, TRBV27, KPNA6, DEFB109B, HMGN2P28, KIAA1191, RP11-141C7.5, SULT1A3, RP11-69H7.2, SCAMP1, FBXL19, PDXDC1, WFIKKN2, NBPF7P, AC027682.1, CPLX3, MGAT2, SMURF2P1, VENTXP6, RPL23AP1, CTC-250P20.2, ALPP,
MED28P7, BMS1P7, TRGV1, COX7BP2, KIZ, RP11-572F4.1, AC130709.1, HNRNPA1P34, CYP4A26P, RP11-403I13.9, AC092835.2, MOXD2P, AC005779.2, AC243587.1, HMGN2P5, PTMAP4, AC025263.3, ANTXRLP1, AC007228.8, OR2A42, RP11-98J23.2, RP11-84A14.6, CEACAM20, ZNF629, POTEG
